GO term: positive regulation of translational elongation
Species: Danio rerio
Database: Gene Ontology annotations
Description: Any process that activates or increases the frequency, rate or extent of translational elongation.
Identifier: GO:0045901
Synonyms: up regulation of translational elongation; up-regulation of translational elongation; upregulation of translational elongation
Parent terms: is a regulation of translational elongation; is a positive regulation of translation
Regulates: positively regulates translational elongation
Child terms with annotated genes: positive regulation of cytoplasmic translational elongation (1)
Aspect: biological process
Evidence codes: IEA electronic annotation; ISS sequence or structural similarity

Genes annotated directly (2):
- eif5a2 (eukaryotic translation initiation factor 5A2): involved in, IEA
- usp16 (ubiquitin specific peptidase 16): involved in, ISS

Further genes annotated to more specific terms (1):
smyd5
